# Neuromuscular inhibition

Organism: Homo sapiens
Source: DisGeNET, all sources
Class: Disease or Syndrome

Score below 0.1, mostly text-mined (72):
CLCN1, ATP2A1, BCHE, ACTB, HSPB6, ACHE, CTH, DNAH8, PTCH1, SLC2A1, VIP, ADRB3, AGTR1, ALPP, ATHS, AXL, OPN1SW, CACNA1S, CAD, CD59, CRH, CRP, EDN1, F9, GGT1,
IAPP, IL6, CXCL8, KCNMA1, MSR1, MYLK, PPP1R12A, NOS3, NPPC, PDE3A, PDE4A, PFKM, PGAM2, PLN, PRKG1, TAS2R38, RET, RGS2, SCN4A, SFTPD, SLN, SLPI, SOAT1, TNNI3, TPM1,
TRPC3, CCDC6, PDE5A, APLN, MTA2, ADIPOQ, ABCC9, CCL27, ATRNL1, INTU, PDLIM3, GAL, RNF111, NAT10, ASRGL1, TAS1R3, KBTBD13, PLF, GGTLC5P, GGTLC3, GGT2P, GGTLC4P

UMLS: C0234119
